Myoclonus epilepsy
Homo sapiens, Enrichr library Rare Diseases AutoRIF ARCHS4 Predictions

Set type: genes associated with a disease
Resource: https://amp.pharm.mssm.edu/geneshot/

Genes (200):
PHYHIP, RPH3A, HPCA, ARHGEF4, SPTBN2, TEF, GABRA1, SLC8A2, KCNQ2, KCNS1, KCNJ4, PHF24, CPLX1, PPFIA3, MAP3K10, NPTXR, RIMS3, NFASC, SYT11, SLC1A2, MCF2L, KCNH3, KIF5A, GABRD, PI4KA,
SLC6A17, FAM163B, GDI1, ATP2B2, DNM1, IQSEC3, CABP1, GRIN2A, SLC6A7, ABR, NAPB, FAM168A, MAPK8IP1, CHD5, PLEKHB1, PPP2R2C, SCN2A, DNAJC6, CAMK2N1, RAB6B, ARHGEF25, TPPP, DNAJB2, GALNT17, HCN2,
DIRAS1, STMN3, KCNC1, FAIM2, SYNGR1, ADGRB2, PIP5K1C, CPLX2, KCNA2, SLC6A1, RP5-1187M17.10, NRGN, TMEM151B, PREPL, APLP1, FAM131B, SEPTIN5, KLC2, TMEM59L, LGI3, ADAM11, IGSF8, DIRAS2, ATP6V0A1, CALM3,
LMTK3, UNC5A, LYNX1, NRXN2, SPTAN1, PPP3R1, SLC25A23, ADCY1, NPTX1, ATP2B3, PNMA8B, CAMK2B, NCS1, OLFM1, MTSS2, SEPTIN4, SPTBN4, SYN2, CNTNAP1, IDS, SNAP25, GAS7, CHRM1, KCNT1, AGAP3,
MAPK8IP2, ADAM22, CPNE6, ACAP3, NCDN, CALM1, YWHAH, YWHAG, DLGAP3, SYP, SRCIN1, VSNL1, DLG4, PKD1, DOCK3, CRTC1, KIF1A, BRSK1, GPRC5B, CASKIN1, NGEF, EPB41L1, SLC22A17, SLC17A7, THRA,
CLIP3, PCDHGC5, MAPK8IP3, CAMKK2, PAQR6, RAP1GAP, RAPGEF4, NDRG2, PPFIA4, ZNF365, HAPLN4, MAPRE3, NDRG4, CHN1, MTURN, AK5, SULT4A1, ATP1A3, SCAMP5, CA11, GABBR1, ASPNAT, TOLLIP, CLSTN3, TUBB4A,
SYN1, PRRT2, KIAA0513, SNCB, SYT7, CDK5R2, SLC12A5, KCNC3, SV2B, PDZD4, KNDC1, ABCA2, KCNJ9, SNPH, FBXL16, AGAP2, HPCAL4, DLGAP1, SCN1B, SCN2B, NYAP1, STX1B, JPH3, B3GAT1, UNC13A,
PRKAR1B, CEND1, VAMP2, MAP1A, RASGRF1, ENO2, KIF3C, PACSIN1, PEX5L, NXPH3, TMOD2, SNAP91, CAMK2A, STXBP1, SYT1, CADM3, RUNDC3A, MAPT, BSN, GNAO1, APBB1, ADGRL1, RAB3A, PSD, GRIN1
